Organism: Homo sapiens
Source: Human Phenotype Ontology gene annotations

Genes with this phenotype in their diseases (4):
- YME1L1 (YME1 like 1 ATPase): optic atrophy 11 (OMIM:617302, 1/4)
- MECP2 (methyl-CpG binding protein 2): Rett syndrome (OMIM:312750)
- TTC19 (tetratricopeptide repeat domain 19): mitochondrial complex III deficiency nuclear type 2 (OMIM:615157, 1/4)
- HTRA1 (HtrA serine peptidase 1): cerebral arteriopathy, autosomal recessive, with subcortical infarcts and leukoencephalopathy 2 (OMIM:600142, 1/1)

Phenotype: Gait apraxia
Gait apraxia affecting the ability to make walking movements with the legs.
Identifier: HP:0010521
Parent terms: is a Gait disturbance; is a Apraxia
